Organism: Homo sapiens
Source: Harmonizome dataset GO Biological Process Annotations 2015
Set type: biological process

Genes (12):
NF1, ID4, DUSP10, DLX2, HES5, DRD3, NOTCH1, DLX1, CTNNB1, ID2, LINGO1, HES1

Set: negative regulation of oligodendrocyte differentiation
Any process that stops, prevents, or reduces the frequency, rate or extent of oligodendrocyte differentiation. (Gene Ontology, GO_0048715)
Link: http://amigo.geneontology.org/amigo/term/GO:0048715
